nuclear export signal receptor activity
Caenorhabditis elegans, Gene Ontology annotations

Combining with a nuclear export signal (NES) on a cargo to be transported, to mediate transport of a the cargo through the nuclear pore, from the nuclear lumen to the cytoplasm. The cargo can be either a RNA or a protein.

Identifier: GO:0005049
Synonyms: NES receptor
Parent terms: is a nucleocytoplasmic carrier activity
Aspect: molecular function
Evidence codes: IBA biological aspect of ancestor; IEA electronic annotation

Genes annotated directly (5):
- tsr-1 (Xpo1 domain-containing protein): enables, IBA
- xpo-2 (Exportin-2;Exportin-2 C-terminal domain-containing protein): enables, IBA
- Y69A2AR.16 (Exportin-4): enables, IEA; IBA
- xpo-7 (Exportin-7): enables, IEA; IBA
- xpo-1 (Exportin-1 C-terminal domain-containing protein;Importin N-terminal domain-containing protein): enables, IEA; IBA
